Disease: Adrenal Cushing's syndrome
Species: Homo sapiens
Database: DisGeNET, all sources
UMLS: C0342443
Class: Disease or Syndrome

Score 0.1 to 0.3 (6):
GIP, GIPR, NR3C1, POMC, PRKACA, PRKAR1A

Score below 0.1, mostly text-mined (114):
- CRH (corticotropin releasing hormone)
- CYP11B1 (cytochrome P450 family 11 subfamily B member 1)
- ARMC5 (armadillo repeat containing 5)
- PDE11A (phosphodiesterase 11A)
- VWF (von Willebrand factor)
- CYP17A1 (cytochrome P450 family 17 subfamily A member 1)
- MEN1 (menin 1)
- CGA (glycoprotein hormones, alpha polypeptide)
- CGB3 (chorionic gonadotropin subunit beta 3)
- HSD11B1 (hydroxysteroid 11-beta dehydrogenase 1)
- HTC2 (hypertrichosis 2 (generalized, congenital))
- REN (renin)
- CGB5 (chorionic gonadotropin subunit beta 5)
- CGB8 (chorionic gonadotropin subunit beta 8)
- CTNNB1 (catenin beta 1)
- GNAS (GNAS complex locus)
- PDE8B (phosphodiesterase 8B)
- AGT (angiotensinogen)
- AKR1B1 (aldo-keto reductase family 1 member B)
- FDXR (ferredoxin reductase)
- HSD11B2 (hydroxysteroid 11-beta dehydrogenase 2)
- IL6 (interleukin 6)
- LEP (leptin)
- MC2R (melanocortin 2 receptor)
- PRL (prolactin)
- SST (somatostatin)
- TP53 (tumor protein p53)
- TXNIP (thioredoxin interacting protein)
- LGR6 (leucine rich repeat containing G protein-coupled receptor 6)
- SERPINA3 (serpin family A member 3)
- ACAT1 (acetyl-CoA acetyltransferase 1)
- ADRA1A (adrenoceptor alpha 1A)
- ADRA2A (adrenoceptor alpha 2A)
- ADRA2B (adrenoceptor alpha 2B)
- AGRP (agouti related neuropeptide)
- AGTR1 (angiotensin II receptor type 1)
- AGTR2 (angiotensin II receptor type 2)
- APRT (adenine phosphoribosyltransferase)
- ATR (ATR checkpoint kinase)
- AVP (arginine vasopressin)
- BDNF (brain derived neurotrophic factor)
- BGLAP (bone gamma-carboxyglutamate protein)
- DST (dystonin)
- BRS3 (bombesin receptor subtype 3)
- CACNA1D (calcium voltage-gated channel subunit alpha1 D)
- CAMP (cathelicidin antimicrobial peptide)
- SERPINA6 (serpin family A member 6)
- SCARB1 (scavenger receptor class B member 1)
- CNC2 (Carney complex type 2, multiple neoplasia and lentiginosis)
- CYB5A (cytochrome b5 type A)
- CYP2B6 (cytochrome P450 family 2 subfamily B member 6)
- CYP3A4 (cytochrome P450 family 3 subfamily A member 4)
- CYP11B2 (cytochrome P450 family 11 subfamily B member 2)
- TSC22D3 (TSC22 domain family member 3)
- E2F1 (E2F transcription factor 1)
- EDNRA (endothelin receptor type A)
- FASN (fatty acid synthase)
- FDX1 (ferredoxin 1)
- FH (fumarate hydratase)
- FKBP5 (FKBP prolyl isomerase 5)
- FOXO3 (forkhead box O3)
- FOLH1 (folate hydrolase 1)
- GCG (glucagon)
- GHSR (growth hormone secretagogue receptor)
- GPR42 (G protein-coupled receptor 42)
- GSTA1 (glutathione S-transferase alpha 1)
- HTR4 (5-hydroxytryptamine receptor 4)
- IGF1R (insulin like growth factor 1 receptor)
- IGF2 (insulin like growth factor 2)
- IRF6 (interferon regulatory factor 6)
- KCNJ5 (potassium inwardly rectifying channel subfamily J member 5)
- LHCGR (luteinizing hormone/choriogonadotropin receptor)
- CYP4F3 (cytochrome P450 family 4 subfamily F member 3)
- MFAP1 (microfibril associated protein 1)
- NR3C2 (nuclear receptor subfamily 3 group C member 2)
- PECAM1 (platelet and endothelial cell adhesion molecule 1)
- POR (cytochrome p450 oxidoreductase)
- PRKACB (protein kinase cAMP-activated catalytic subunit beta)
- RET (ret proto-oncogene)
- RNU1-4 (RNA, U1 small nuclear 4)
- SLC8A1 (solute carrier family 8 member A1)
- SLC12A3 (solute carrier family 12 member 3)
- SSTR4 (somatostatin receptor 4)
- STAR (steroidogenic acute regulatory protein)
- SULT2A1 (sulfotransferase family 2A member 1)
- TXN (thioredoxin)
- CCDC6 (coiled-coil domain containing 6)
- FZD4 (frizzled class receptor 4)
- LPAR2 (lysophosphatidic acid receptor 2)
- HDAC9 (histone deacetylase 9)
- CXCR6 (C-X-C motif chemokine receptor 6)
- C1QL1 (complement C1q like 1)
- UTS2 (urotensin 2)
- PMPCA (peptidase, mitochondrial processing subunit alpha)
- LPAR3 (lysophosphatidic acid receptor 3)
- SMUG1 (single-strand-selective monofunctional uracil-DNA glycosylase 1)
- RNU1-1 (RNA, U1 small nuclear 1)
- GHRL (ghrelin and obestatin prepropeptide)
- BCOR (BCL6 corepressor)
- ACKR3 (atypical chemokine receptor 3)
- NDRG2 (NDRG family member 2)
- GBA3 (glucosylceramidase beta 3 (gene/pseudogene))
- SLC25A19 (solute carrier family 25 member 19)
- COASY (Coenzyme A synthase)
- FBXO32 (F-box protein 32)
- MRGPRX3 (MAS related GPR family member X3)
- MRGPRX4 (MAS related GPR family member X4)
- GPR151 (G protein-coupled receptor 151)
- OXER1 (oxoeicosanoid receptor 1)
- GPRC6A (G protein-coupled receptor class C group 6 member A)
- MRGPRX1 (MAS related GPR family member X1)
- VN1R17P (vomeronasal 1 receptor 17 pseudogene)
- GPR166P (G protein-coupled receptor 166, pseudogene)
- PGR-AS1 (PGR antisense RNA 1)
